Organism: Danio rerio
Source: Gene Ontology annotations
Aspect: molecular function
Evidence codes: IBA biological aspect of ancestor; IEA electronic annotation; ISS sequence or structural similarity

Genes annotated directly (1):
- kmo: enables, IEA; ISS; IBA

GO term: kynurenine 3-monooxygenase activity
Catalysis of the reaction: L-kynurenine + H+ + NADPH + O2 = 3-hydroxy-L-kynurenine + H2O + NADP+.
Identifier: GO:0004502
Synonyms: kynurenine 3-hydroxylase activity
Parent terms: is a oxidoreductase activity, acting on paired donors, with incorporation or reduction of molecular oxygen, NAD(P)H as one donor, and incorporation of one atom of oxygen
